Organism: Rattus norvegicus
Source: Rat Genome Database disease ontology annotations
Evidence codes: ISO sequence orthology

Genes annotated directly (2):
- Taf15 (TATA-box binding protein associated factor 15): ISO from ClinVar PMID:21438137
- Nr4a3 (nuclear receptor subfamily 4, group A, member 3): ISO from CTD; ISO from OMIM; ISO from ClinVar PMID:25741868

Disease: extraskeletal myxoid chondrosarcoma
A chondrosarcoma that is located in exclusively soft tissue and that is characterized by the presence of chondroblast-like cells in a myxoid stroma and a multinodular growth pattern.
Identifier: DOID:4549
Synonyms: EMC; extraosseous chondrosarcoma; myxoid extraosseous chondrosarcoma; TAF15-RELATED CONDITION
Parent terms: is a chondrosarcoma
